Organism: Homo sapiens
Source: Harmonizome dataset COSMIC Cell Line Gene Mutation Profiles
Set type: cell line
Association: gene-cell line associations by mutation of gene in cell line
Measurement: gene mutation by data aggregation

Genes (550):
SLCO1B3, WNK4, ARHGEF17, PIAS3, CD96, RNASET2, KRAS, PCDHB3, WDFY3, GCDH, XPOT, ZNF418, NOL4, SEC16A, HRNR, ZNF623, ARCN1, ALOX12B, VSIG10, SRSF4, AP3B2, MICU3, AARS2, CACNA1S, ARHGAP27,
SUN1, MYBPC3, ATRX, RHOA, AGRN, OSBPL3, ALDH1L2, TGOLN2, TTC6, PSG2, ADGRV1, HTR4, FAM186B, AOX1, ZGPAT, CR1, DCPS, COL13A1, CHST4, SACK1B, CC2D2A, LIPF, KIAA1549, SCN2A, SETBP1,
PAQR7, IGSF22, USP24, PRPF40B, PHF1, CEP350, KCND3, DYNC1H1, ZBTB41, DLEC1, TMEM209, RIOK1, PNMA3, COL2A1, CCDC183, CNPY4, VWCE, OR9G1, PGBD3, FAM163A, THOP1, PTPRN2, EPHB1, GM2A, TRDN,
RNF20, ZNF479, CACNA2D3, ITPRID1, HMMR, OR8D4, DCAF4L2, CMYA5, ZIC1, CC2D1A, ZNF513, RBMXL2, RAB2B, SHROOM2, RELA, RRBP1, CREB5, GALNT17, ZNF85, GTPBP2, CITED1, ZDHHC16, ACTR2, MEP1A, PPM1G,
WDR17, ASB5, ADAMTS10, KLKB1, CSF2RB, MUC3B, SLURP1, IQCJ-SCHIP1, DMKN, TMEM213, PRKCA, MICAL3, GRB14, MYBPC2, DSP, KMT2E, HECTD2, GADL1, MED12, USP36, PPP1R3A, CDK15, LCE2A, SMARCA4, TMEM225,
TUBB8, GBA2, ZNF420, IGFN1, CD2BP2, MSL3, PHF10, NBAS, SIN3A, SERPINB4, COL6A1, ATP10B, PICALM, PRAMEF12, ASNS, MID2, CRACD, SZT2, IKBIP, OR51B2, FRK, PHTF2, AKAP6, FNDC1, CP,
CILP2, MTA3, FLNC, BCORL1, ARID1B, RNLS, TRPC6, VPS13C, ATP8B3, OR6C6, MINDY4, KRTAP10-6, ADGRA2, DNAH17, ZNF799, ITPR2, CSMD1, C1QTNF5, KIF21A, OGT, NAV1, OR2D3, RBMS1, MROH7, KIFAP3,
ZNF423, MYCBP2, SH2D5, WDR87, ZNF267, EPHB6, EXPH5, OR8K5, ZNF250, ITPKB, HIP1, UNC5D, WDR82, TENM1, RBM39, STK17A, CNOT1, CCDC7, MBIP, DOCK4, KRTAP29-1, PRPS1L1, OR5M8, SLITRK5, KIFC2,
IRS4, ANO8, OR4N4, C1RL, TMCC2, GALNT9, ELAPOR2, RPGR, ATP2B1, PLPPR2, CDC42BPB, SLC25A27, THSD7B, CACNA1E, PXMP2, FAM13C, GARRE1, FA2H, REPS2, VPS13D, KCNH7, KRT32, OPRK1, CHST11, LDLR,
NRP1, MBD6, SCHIP1, UVSSA, FMN2, PCLO, MAP7D3, SCN10A, HEPACAM, PLCH1, CTCFL, SPAG1, PORCN, SART3, CAGE1, PLPPR4, ISOC1, FRMD1, LHX3, HSPG2, KLHL14, NIBAN2, MRE11, RELN, TRPV6,
SPEF2, NOXO1, PRTG, RTTN, TMPO, OR52N1, CDKL3, SLC1A1, AIFM2, COL4A2, FKBP15, TCN2, TRMT1, IBTK, TLN2, SEMA6A, SGCD, ANGEL2, TEX15, TAF1A, HUWE1, SREBF1, DOCK5, MYO9B, NLRP2,
NMUR1, OR1K1, RGS3, NAPB, PCDHA11, SERPINB5, NUP188, APC, OR4M1, SMAD4, HMGXB3, LATS2, SCN5A, DCAF8L1, OR7E5P, MAGI2, ZNF91, ADORA3, MUC16, SIPA1L2, EHMT2, TP53, PATE2, GOLGB1, RUNX2,
DCDC1, EVI5, SOX6, CPA5, KIF5A, KRT33B, PTPRS, PTGIS, KIF27, TRPA1, LAMA5, INTS9, MAPK8IP1, PSG3, SLITRK1, ROR2, SCNN1G, SUMF1, ARK2C, ZNF320, MAGEB4, NPL, PASK, KIAA1958, CASP5,
BOC, USP32, PI4KB, AXDND1, OR4K14, RLF, ATM, PIK3CA, SLC2A2, MORC1, PLPP1, ADAM21, ZNF548, NR1H4, ZNF182, IGHV1OR21-1, MKS1, NUSAP1, ABCG1, GRM8, SOHLH2, NCOR2, LINGO1, CTTNBP2, MUC3A,
EHBP1, VRTN, VIRMA, TBC1D8, POLD1, N4BP2L2, BBS2, SLIT3, COL28A1, PLEKHA8, ARL1, NFATC2, SERPINA10, FBN3, DNPEP, BCL3, HYDIN, CLIP2, NPAS3, NDRG3, GALNT13, MAB21L1, ANKRD28, UNC80, OTOG,
HECW1, ZFYVE27, ATOH7, KLHL7, KLK4, DUSP29, EXOG, ZNF713, ALPK3, TPO, DNER, STT3B, OR1L3, ERP29, CYP19A1, PDZRN4, TRIM21, GANAB, LRP1, ZNF121, IFI44L, NPHP4, HEPACAM2, RDX, NFKBIA,
ITGBL1, FUT6, NCKAP5, FAM90A20, CYFIP1, FCRLA, GAS1, JADE2, INTS6, GALNTL6, ANKK1, EPHA3, NEO1, RBP3, WASF1, ARID1A, DIRC1, PCDHGA11, SYNPO2, MTBP, ADAM32, ESRRB, BROX, C2CD2L, PCDHB13,
CACNA1A, ADGRD2, GK, DNAH14, PLP1, SLC44A5, TF, TICAM2, ZNF785, HHIP, ABCC4, SERPINE2, MYH14, EYS, PLIN5, PARP1, CUBN, PRB4, OR4S2, ACACB, ANKS1B, IMMP2L, SLC1A7, ATP4B, TBX22,
SPOCK3, KIF18B, OR6B1, ABCB7, LGMN, BSN, SPTB, ITIH2, VWA8, IL5RA, IMMT, TTN, NRG1, ADRA2B, LRTOMT, MCM6, SYNJ2, RABEP2, TXNDC5, TMEM217, EP300, KANK3, HSPA9, CTNNA2, ELMO3,
FAM120C, DYNLT5, GALNT2, CRTAM, DCLK1, SNRNP200, CATSPER4, NOTCH4, EDEM1, PCDHB5, SPDYE1, BNC2, ZNF532, PRAG1, UBAC1, PJA2, PAN3, ZNRF3, TGIF2, MTX2, TINAG, JMJD1C, KIRREL1, GRIP1, RBMXL3,
CCT7, METTL22, ZNF658, KMT2D, TET3, RNF175, FAM153B, PRMT5, TIMD4, SSH1, GALNT3, CALD1, RPTOR, NOLC1, OTOF, POMT2, NR3C1, KRTAP4-9, USP38, BBS4, OR51I1, ZNF99, TMIGD1, HDAC7, NDST3,
CACNA2D1, GFRAL, ATP10A, UBR4, FLI1, FBL, CALHM4, POLR2B, DCDC2C, WDFY4, KPRP, MINAR1, DHCR7, MRM1, SP2, KRT7, CCNF, GATM, ANK2, CNTNAP1, SLC30A2, TSPAN11, PRKDC, ZNF589, RPS6KA2

Set: SW948
